Gene set: MAP3K8
Species: Homo sapiens
Database: Harmonizome dataset Pathway Commons Protein-Protein Interactions
Description: mitogen-activated protein kinase kinase kinase 8. This gene is an oncogene that encodes a member of the serine/threonine protein kinase family. The encoded protein localizes to the cytoplasm and can activate both the MAP kinase and JNK kinase pathways. This protein was shown to activate IkappaB kinases, and thus induce the nuclear production of NF-kappaB. This protein was also found to promote the production of TNF-alpha and IL-2 during T lymphocyte activation. This gene may also utilize a downstream in-frame translation start codon, and thus produce an isoform containing a shorter N-terminus. The shorter isoform has been shown to display weaker transforming activity. Alternate splicing results in multiple transcript variants that encode the same protein. [provided by RefSeq, Sep 2011] (NCBI Entrez Gene Database, 1326)
Link: http://www.ncbi.nlm.nih.gov/gene/1326
Set type: interacting protein
Association: protein-protein associations from low-throughput or high-throughput protein-protein interaction data
Measurement: association by data aggregation

Genes (67):
ABL1, ACTL6A, ACY3, AKT1, AKT2, AKT3, BMPR2, CALM1, CD40, CDK1, CHEK1, CHUK, CLTC, CREB1, DDX3X, DSP, EEF1A2, EIF4EBP1, EIF4G1, EPPK1, EZR, GLG1, GTF2I, H2BC3, HSP90AA1,
HSP90AB1, HSPA1L, HSPA5, HSPA8, HSPA9, IKBKG, KSR2, LGALS3BP, MAP2K1, MAP2K2, MAP2K3, MAP2K4, MAP2K6, MAP3K14, MSN, NFATC2, NFKB1, NFKB2, NFKBIA, NFKBIB, PAPOLA, PFKL, PLK1, RDX, REL,
RELA, RELB, RIPK1, RPL30, RPL6, RPS13, RPS6KA1, RUVBL1, SPTBN1, STIP1, TAB2, TNIP2, TRAF2, TRAF6, TUBA3C, TUBB, TUBB4A
